Combined oxidative phosphorylation defect type 23
Homo sapiens, Orphanet rare diseases and associated genes

A rare mitochondrial disease characterized by early onset of hypertrophic cardiomyopathy and variable neurologic symptoms including global developmental delay, hypotonia, intellectual disability, visual impairment, and seizures. Lactic acidosis is present in all patients. Muscle biopsy usually shows decreased activity of mitochondrial complexes I and IV. Brain imaging may reveal variable abnormal signal intensities in the thalamus, basal ganglia, and/or brain stem.

Identifier: ORPHA:444013
Parent terms: is a Mitochondrial disease with hypertrophic cardiomyopathy; is a Mitochondrial disorder due to a defect in mitochondrial protein synthesis; is a Neurometabolic disease; is a Rare syndromic intellectual disability without multiple congenital anomalies/dysmorphic syndrome

Associated genes (1):
- GTPBP3 (GTP binding protein 3, mitochondrial): disease-causing germline mutation(s), PMID:25434004
